Organism: Homo sapiens
Source: DisGeNET, all sources
Class: Neoplastic Process

Score below 0.1, mostly text-mined (16):
AR, CISH, CYP2B6, NR5A1, KIT, MDM2, POU5F1, SLC22A3, TP53, TSPY1, CCDC6, KLF4, POU5F1P3, POU5F1P4, TSPY3, TSPY10

Disease: Intratubular malignant germ cells
UMLS: C1266157
